Guanosine diphosphate mannose
Homo sapiens, Harmonizome dataset HMDB Metabolites of Enzymes

Link: http://www.hmdb.ca/metabolites/HMDB01163
Set type: metabolite
Association: protein-metabolite associations by manual literature curation
Measurement: association by literature curation

Genes (9):
- ALG1 (ALG1 chitobiosyldiphosphodolichol beta-mannosyltransferase)
- ALG11 (ALG11 alpha-1,2-mannosyltransferase)
- ALG2 (ALG2 alpha-1,3/1,6-mannosyltransferase)
- DPM1 (dolichyl-phosphate mannosyltransferase subunit 1, catalytic)
- DPM2 (dolichyl-phosphate mannosyltransferase subunit 2, regulatory)
- DPM3 (dolichyl-phosphate mannosyltransferase subunit 3, regulatory)
- GMDS (GDP-mannose 4,6-dehydratase)
- GMPPA (GDP-mannose pyrophosphorylase A)
- GMPPB (GDP-mannose pyrophosphorylase B)
